# regulation of cytoskeleton organization

Organism: Mus musculus
Source: miEAA, miRPathDB GO Biological process mature

microRNAs (8):
- mmu-miR-466b-5p
- mmu-miR-142a-5p
- mmu-miR-206-3p
- mmu-miR-1932
- mmu-miR-466o-5p
- mmu-miR-450a-5p
- mmu-miR-466c-5p
- mmu-miR-222-3p
